Transcription factor: ZNF320 (zinc finger protein 320)
Species: Homo sapiens
Database: ChEA3 tissue library, retina
Content: genes co-expressed with the factor in samples of this tissue

Co-expressed genes (300):
ZNF235, ZNF343, AP000347.2, WDR59, MACROD2, ZNF587, ZNF813, ZNF224, NPIPB4, PHACTR4, CASK, ZC3H12B, TSPAN18, ZNF8, CBFA2T2, NPIPB5, TTLL3, ZNF836, ZNF28, DZANK1, CTD-2331H12.8, SGK2, SLFN13, CTD-2331H12.5, PHF8,
SLCO2B1, ADNP, ZNF814, LAT2, CD40, TNF, BAZ2A, ASCC1, ZNF266, OR2AT4, ZNF182, ZNF137P, SYNRG, ZNF551, ZNF587B, KRABD4, TMEM40, RALGAPA2, PANK2, ZNF234, RPRD1B, CXCL2, ZNF558, RP11-758B24.1, ICOSLG,
TNFSF15, LINC02210, KCNJ16, CARD8, NUGGC, ZNF765, APOBEC3D, TRANK1, C5orf22, RP11-303G3.6, FAM227A, SRGAP1, NBPF1, LIPC, HIP1, FAM231D, EPN2, HNF1B, PAX2, ZNF81, OR2AT2P, PPP4R1L, ZNF225, RHEX, EIF4ENIF1,
IFNAR2, SHH, ZNF284, PLEKHG2, MRTFB, TTI1, METTL16, SUOX, PMFBP1, FGD6, RBM22P3, ANKRD6, NCOA3, JADE3, MYSM1, CASP2, FAM217B, IPO5P1, POU5F1, ARHGAP8, TIMD4, ZNF160, OGT, ZNF419, CMIP,
SFI1, SLC5A4, NCBP3, ZNF83, ZNF347, VHL, CTD-2535L24.2, WT1, ADGB, CLCN5, RPL23AP2, CNTNAP3B, ZNF716, MED12, HAVCR1, RIBC2, AADACL2, RAPGEF3, DROSHA, CXCL1, AC013410.1, PDZK1IP1, SMYD4, HIGD1AP6, ZNF621,
RP13-492C18.2, PAXIP1, RGL4, HMSD, PHAF1, CCL20, RP5-1049G16.4, GSDMB, HOXD10, MKNK1, USP4, ZNF549, CDK12, KLRC4, STAG3L3, MRPL42P6, ZNF701, PRSS22, SLC37A3, SETD5, MTMR8, ZNF766, SERBP1P4, ZNF674, TLR2,
ASXL1, ZNF567, HAS3, KLRC2, S100PBP, TTC28, RAB3D, PEX26, AC002075.3, ARRB1, RALGAPB, TAF1, CLDN1, ADAT1, NFKBIA, GRK3, TBC1D8, TINAGL1, OSGEP, LRRC28, TMEM170A, SSH2, NSUN4, SMC1A, CTD-2542C24.2,
ZNF468, ICAM1, PIK3C3, COXFA4L3, LRCH3, TTC21A, AIMP1P2, NDUFA9P1, SERPINA6, LRRN4, BMS1P22, RP11-231N9.1, HMGN1P17, MCM8, RP13-492C18.1, CARS1P2, NFAT5, H2AB3, FIGN, MTCYBP32, FKBP6, RAB2B, MTATP6P27, ATF7, RP11-391L3.5,
CTC-512J12.7, NFU1P2, IL17C, ZNF529, ZNF702P, TNFSF18, ITGB3, CDK5RAP1, AC013410.2, RP6-191P20.3, HORMAD1, GTF2IP20, FERP1, WSCD1, GFOD2, ZNF616, SHANK3, DEPDC5, RP11-64D22.5, LRRC3, WASH5P, TEX13B, ZNF623, CASP8, TINAG,
PLCXD1, KLRC3, PM20D1, HMGB2P1, ZNF334, HEMK2, ZFP64, GOLGA2P5, APOBEC3G, ZNF826P, MTND2P40, PTPN3, RP1-127B20.4, ME2P1, NUMB, MRPS5, CH507-9B2.1, ZNF114, ZNF587P1, ZCCHC8, ERVK3-1, CBL, SMG1, FTLP12, DUXAP9,
CLDN16, CDH16, NPHS1, CRLS1, ZNF589, CRLF3, DUSP18, CATSPERZ, ZBTB35, SPIRE2, RP11-429A20.2, NEU3, ZNF548, RNF213, ADAMTS9, IST1, SLCO4A1, RP11-182I10.1, BUD31P2, RP11-467P22.5, ZNF778, EREG, HOXD11, IRAK2, ZNF7,
ZNF552, PAX8, NF1P11, ZNF570, NAIP, ZNF431, CT45A3, HDAC8, NPM1P50, ZNF613, ZNF264, RBPMSLP, DOCK4, HCAR1, ZNF585A, L3MBTL1, CTD-2258A20.3, CFLAR, NFATC2IP, CXorf38, RP11-231C14.4, SPRY3, PAK1, APOL1, ZNF776
